# SREBP-SCAP-Insig complex (GO:0032937)

Organism: Mus musculus
Source: miEAA, GO Annotations indirect mature

microRNAs (24):
mmu-miR-1187, mmu-miR-124-3p, mmu-miR-1894-3p, mmu-miR-1970, mmu-miR-19b-3p, mmu-miR-29a-3p, mmu-miR-29b-3p, mmu-miR-29c-3p, mmu-miR-30e-5p, mmu-miR-329-3p, mmu-miR-362-3p, mmu-miR-377-3p, mmu-miR-466a-5p, mmu-miR-466d-5p, mmu-miR-466e-5p, mmu-miR-466f-3p, mmu-miR-466i-5p, mmu-miR-466k, mmu-miR-466l-5p, mmu-miR-466m-3p, mmu-miR-466o-3p, mmu-miR-466p-5p, mmu-miR-599, mmu-miR-96-5p
